# cellular response to zinc ion starvation (GO:0034224)

Organism: Rattus norvegicus
Source: miEAA, GO Annotations indirect mature

microRNAs (12):
rno-miR-206-3p, rno-miR-34a-5p, rno-miR-7b, rno-miR-96-5p, rno-miR-93-5p, rno-miR-200a-3p, rno-miR-320-3p, rno-miR-7a-5p, rno-miR-182, rno-miR-503-5p, rno-miR-1-3p, rno-miR-378a-3p
